Transcription factor: ZIM2 (zinc finger imprinted 2)
Species: Homo sapiens
Database: ChEA3 tissue library, retina
Content: genes co-expressed with the factor in samples of this tissue

Co-expressed genes (300):
PEG3 ZNF418 GPRASP3 PAK3 INPP5F PAK5 LETM1P2 NEXMIF ZIK1 ZNF135 ZNF528 HUNK ZNF254 TIAM1 MSI2 ABAT ZNF577 NLGN4X MAGEE2 LRRC49 CELF4 TENM1 WNK3 ZNF594 PPM1E
RNF144A MYT1 CHD6 GPRASP2 CECR2 ZNF43 TCP11X2 VSTM2B PIAS1 MARK1 TMOD2 PCYT1B ZFP3 ZNF521 NUDT3 SYT11 EPB41 PDE9A MGAT3 ATP9A BRINP1 ZNF578 ZNF772 GLRA2 ZNF559-ZNF177
ZNF780B HERC1 HEATR5B ULK2 CDH20 SUGP2 ESRRG SLC4A8 CTD-3018O17.5 BTBD3 DCC ZNF606 RP11-382A20.3 RAB3C GABRA3 HYDIN2 ATRX ST8SIA3 INTS6L DACH2 ADD2 KCTD15 ZNF776 RAB11FIP4 B3GALNT1
DYRK1A PPP1R16B RGS16 ADARB1 AC006115.6 ASTN1 ZNF880 SETBP1 ZNF711 SANBR CDK14 ATCAY FGF9 ZNF439 ZDHHC8BP ZNF737 BRWD1 CASTOR3P POLI C3orf70 ASXL3 ATL1 MTURN GRIA2 NHS
ZNF662 ZNF154 EPM2AIP1 SEPTIN6 GABRB3 AGO4 DOP1A HNRNPDLP4 MPO DCLK1 ATXN7L3B PKIA RTN1 TSPYL5 DSCAM DIPK1C ZNF512 ZNF417 UNC5C KIDINS220 GRIA1 ZNF518A TCEAL7 MAP6 KIAA0232
BRWD3 HELZ CACNG5 KIF5C CDH7 SEMA6A C2CD5 RHBDL3 SLITRK2 ZNF730 ZNF700 PTPRO NOL4 RRN3P1 KIF3A SUZ12P1 CNTNAP4 DLG2 PCDH11X ZKSCAN2 GPM6B ZNF709 CLVS2 ADAM22 ZNF833P
LSAMP ANK2 AKAP6 ZNF136 PLCH1 ZSWIM5 ONECUT2 GABBR1 KLHL14 ZNF423 CDH23 KIF1B ZNF738 FAXC RUFY3 SLC7A3 TAFA5 PDE4B REEP1 NXF2B FRRS1L ZNF559 NRXN1 RP3-403A15.5 ICA1L
ZSCAN29 KIAA0408 TUBGCP3 CLASP1 RIC8B CBLN2 RIMS4 TTBK2 ZNF536 ZNF625 FRY DCLK2 MAPRE2 TNRC6C SEZ6L LRRC37A4P CNTN4 RALGPS1 STRBP LINC02693 PHLPP1 RNF146 BPTF GNG2 ANKS1A
CAMK4 TRIB2 OLFM3 LRRC37A2 DLG3 RP11-420K14.2 ZSCAN1 MTMR4 ZCCHC12 QRICH2 H2AZ2 PJA1 ANP32A SMIM17 MAGI3 TMCC1 DOK6 MAP2 CTC-325H20.7 RGS8 SH3GL3 SHISA7 GDAP1 KBTBD2 HTATSF1
ELAVL3 ZNF609 GRIA4 MAPK8 ZNF551 ELF2 GREB1L CDK5R1 TUB RP3-389A20.5 KAT6B ADAMTS18 ZNF507 PTCH1 FAM168A GRIA3 KCNS2 KCNQ2 DNAAF9 ZFP28 RASAL2 TMEM151B LONRF2 PCDH19 ZMAT1
SLC35F1 SUPT7L PIP4K2B MAST1 DNMT3A NCAM1 YPEL1 TRPV1 MGARP ZNF257 GABPB1 KDM6A CLASP2 MAPT ZC3H13 KDM3B MCF2L MYT1L CACNA2D2 TRH UNC13A PREX1 ZNF302 CD200 ZNF443
PHF10 HDX RALGAPA2 ANKRD46 CADM3 CBFA2T2 AC074141.3 OTUD7A GRB10 P2RY1 GLT1D1 TOX3 SCN2A SYT13 THSD7A NOVA2 ZNF841 AF186192.5 SNN ZNF821 TRMT9B ZNF516 NAB1 NRCAM CBLN1
